Organism: Saccharomyces cerevisiae S288C
Source: Gene Ontology annotations
Aspect: molecular function
Evidence codes: EXP inferred from experiment; IBA biological aspect of ancestor; IDA direct assay; IEA electronic annotation; IMP mutant phenotype; ISS sequence or structural similarity; NAS non-traceable author statement

Genes annotated directly (22):
- CDC14 (phosphoprotein phosphatase CDC14): enables, IDA (has input IQG1) PMID:26085509; IDA (part of positive regulation of autophagy; part of meiotic nuclear division; has input ATG13) PMID:35238874; IBA
- FCP1: enables, IDA PMID:10445027; IMP PMID:10445027; IDA PMID:11904169; IEA
- GLC7: enables, IDA PMID:1660885; IEA; IBA
- NEM1 (Nem1-Spo7 phosphatase catalytic subunit NEM1): enables, EXP PMID:15889145; IEA; IBA
- PPG1 (putative serine/threonine-protein kinase PPG1): enables, IMP (part of negative regulation of mitophagy; occurs in mitochondrial outer membrane) PMID:33317697; IEA; IBA
- PPH21 (phosphoprotein phosphatase 2A catalytic subunit PPH21): enables, IMP PMID:2176150; IEA; IBA
- PPH22 (phosphoprotein phosphatase 2A catalytic subunit PPH22): enables, IDA PMID:12135475; IDA (has input CDC13) PMID:25387524; IEA; IBA
- PPH3 (phosphoprotein phosphatase PP4 catalytic subunit PPH3): enables, IDA PMID:16299494; IMP PMID:16299494; IDA PMID:7941742; IEA; 1 more
- PPQ1: enables, IEA; IBA
- PPT1: enables, IDA PMID:12694636; IEA; IBA
- PPZ1 (salt homeostasis regulator): enables, IDA PMID:7615085; IEA; IBA
- PPZ2 (salt homeostasis regulator): enables, IEA; IBA; ISS PMID:8395014
- PTC1 (type 2C protein phosphatase PTC1): enables, IDA PMID:10580002; IDA (has input MKK1) PMID:26546002; EXP PMID:8395005; IEA; 1 more
- PTC2 (type 2C protein phosphatase PTC2): enables, IDA (has input CDC28) PMID:10580002; EXP PMID:12477803; IDA (has input IRE1) PMID:9528768; IEA; 1 more
- PTC3 (type 2C protein phosphatase PTC3): enables, IDA (has input CDC28) PMID:10580002; IEA; ISS; IBA
- PTC4 (type 2C protein phosphatase PTC4): enables, IDA PMID:10580002; IEA; IBA
- PTC5 (type 2C protein phosphatase PTC5): enables, IDA PMID:10580002; IEA
- PTC6 (type 2C protein phosphatase PTC6): enables, IDA PMID:17002782; IEA; IBA
- PTC7 (type 2C protein phosphatase PTC7): enables, IDA PMID:12220683; IDA (occurs in mitochondrion) PMID:23940037; IMP PMID:28076776; IDA (has input CAT5; part of positive regulation of ubiquinone biosynthetic process) PMID:30267671; 2 more
- SIT4: enables, IMP (has input SFB3) PMID:23864707; IMP (has input SEC31) PMID:23864707; IEA; IBA
- SSU72 (RNA polymerase II subunit A C-terminal domain phosphatase): enables, IDA PMID:22235117; IMP PMID:22235117; IEA
- TPD3 (protein phosphatase 2A structural subunit TPD3): contributes to, IMP PMID:17550305

Genes annotated directly: enables, IEA (5):
- RTR2
- CMP2 (calcineurin catalytic subunit A)
- RTR1 (RNA polymerase II subunit B1 CTD phosphatase RTR1)
- PPS1
- CNA1 (calcineurin catalytic subunit A)

Complexes and other annotated entities (19):
- BNI4-GLC7 phosphatase complex: enables, NAS PMID:12529424
- BUD14-GLC7 phosphatase complex: enables, NAS PMID:16107882
- Cleavage and polyadenylation specificity factor complex: enables, NAS PMID:16137619
- GAC1-GLC7 phosphatase complex: enables, IDA PMID:11459182
- Histone H2A phosphatase complex: enables, NAS PMID:16299494
- PPG1-FAR complex: enables, IDA (part of peptidyl-serine dephosphorylation; part of negative regulation of mitophagy; occurs in mitochondrial outer membrane) PMID:33317697; NAS PMID:38452140
- REG1-GLC7 phosphatase complex: enables, NAS PMID:10648618
- REG2-GLC7 phosphatase complex: enables, NAS PMID:27107116
- SDS22-GLC7 phosphatase complex: enables, IDA PMID:17142459
- SDS22-GLC7-YPI1 phosphatase complex: enables, IDA PMID:17142459
- Serine/threonine-protein phosphatase PP2A variant 1: enables, IDA PMID:10329624
- Serine/threonine-protein phosphatase PP2A variant 2: enables, IDA PMID:10329624
- Serine/threonine-protein phosphatase PP2A variant 3: enables, IDA PMID:10329624
- Serine/threonine-protein phosphatase PP2A variant 4: enables, IDA PMID:10329624
- SIT4-SAP155 phosphatase complex: enables, NAS PMID:19749176
- SIT4-SAP190 phosphatase complex: enables, NAS PMID:19749176
- TAP42-RRD1-SIT4 phosphatase complex: enables, NAS PMID:15689491
- TAP42-RRD2-PPH21 phosphatase complex: enables, NAS PMID:15689491
- TAP42-RRD2-PPH22 phosphatase complex: enables, NAS PMID:15689491

Further genes annotated to more specific terms (1):
- CNB1 (calcineurin regulatory subunit B)

GO term: protein serine/threonine phosphatase activity
Catalysis of the reaction: protein serine phosphate + H2O = protein serine + phosphate, and protein threonine phosphate + H2O = protein threonine + phosphate.
Identifier: GO:0004722
Synonyms: serine/threonine specific protein phosphatase activity
Parent terms: is a phosphoprotein phosphatase activity
Child terms with annotated genes: calcium-dependent protein serine/threonine phosphatase activity (3); [pyruvate dehydrogenase (acetyl-transferring)]-phosphatase activity (2); RNA polymerase II CTD heptapeptide repeat phosphatase activity (4); MAP kinase serine/threonine phosphatase activity (2)
